# vascular endothelial growth factor production

Organism: Sus scrofa
Source: Gene Ontology annotations
Aspect: biological process
Evidence codes: IEA electronic annotation; ISS sequence or structural similarity

The appearance of vascular endothelial growth factor production due to biosynthesis or secretion following a cellular stimulus, resulting in an increase in its intracellular or extracellular levels.

Genes annotated directly (6):
- HIF1A (hypoxia inducible factor 1 subunit alpha): involved in, IEA
- IL1B (interleukin 1 beta): involved in, ISS
- IL6R (interleukin 6 receptor): involved in, ISS
- ADAMTS3 (ADAM metallopeptidase with thrombospondin type 1 motif 3): involved in, IEA
- IL6 (interleukin 6): involved in, IEA; ISS
- TNF (tumor necrosis factor): involved in, ISS; IEA

Identifier: GO:0010573
Synonyms: VEGF production
Parent terms: is a cytokine production
